# spermatogenic failure 13

Organism: Xenopus laevis
Source: Alliance of Genome Resources disease annotations
Evidence codes: IEA electronic annotation

A spermatogenic failure that is characterized by autosomal recessive inheritance of azoospermia or oligozoospermia that has material basis in mutation in the TAF4B gene on chromosome 18q11.

Associated genes (2):
- taf4b.S (TATA-box binding protein associated factor 4b S homeolog): implicated via orthology, IEA based on TAF4B (Hsa)
- taf4bp.L: implicated via orthology, IEA based on TAF4B (Hsa)

Identifier: DOID:0070182
Synonyms: SPGF13; TAF4B-RELATED CONDITION
Parent terms: is a autosomal recessive disease; is a spermatogenic failure
